Abnormal external genitalia morphology
Homo sapiens, Human Phenotype Ontology gene annotations

A structural anomaly of the external genitalia.

Identifier: HP:0000811
Synonyms: Abnormal external genitalia
Parent terms: is a Abnormal reproductive system morphology
Child terms with annotated genes: Abnormal male external genitalia morphology (1169); Absent external genitalia (3); Abnormal female external genitalia morphology (158); Ambiguous genitalia (127); External genital hypoplasia (572); Overgrowth of external genitalia (6); Abnormal genital pigmentation (2)
Further genes annotated only to more specific terms: 1204

Genes with this phenotype in their diseases (8):
- ATP6V1B2 (ATPase H+ transporting V1 subunit B2): Zimmermann-Laband syndrome (ORPHA:3473, occasional)
- CYP11B2 (cytochrome P450 family 11 subfamily B member 2): Early-onset familial hypoaldosteronism (ORPHA:556030)
- FBXO22 (F-box protein 22): Tayoun-Maawali syndrome (OMIM:621184, 1/12)
- H19 (H19 imprinted maternally expressed transcript): Silver-Russell syndrome due to an imprinting defect of 11p15 (ORPHA:231140, occasional)
- IGF2 (insulin like growth factor 2): Silver-Russell syndrome due to an imprinting defect of 11p15 (ORPHA:231140, occasional)
- KCNH1 (potassium voltage-gated channel subfamily H member 1): Zimmermann-Laband syndrome (ORPHA:3473, occasional)
- KCNN3 (potassium calcium-activated channel subfamily N member 3): Zimmermann-Laband syndrome (ORPHA:3473, occasional)
- POR (cytochrome p450 oxidoreductase): Congenital adrenal hyperplasia due to cytochrome P450 oxidoreductase deficiency (ORPHA:95699, frequent)

Genes in whose patients this phenotype was looked for and not seen (2):
- GINS3 : Meier-Gorlin syndrome 9 (OMIM:621512, 0/4)
- WNT4 : mullerian aplasia and hyperandrogenism (OMIM:158330, 0/1)
